carbon-oxygen lyase activity
Escherichia coli K-12, Gene Ontology annotations

Catalysis of the breakage of a carbon-oxygen bond.

Identifier: GO:0016835
Parent terms: is a lyase activity
Child terms with annotated genes: hydro-lyase activity (58); carbon-oxygen lyase activity, acting on polysaccharides (9); carbon-oxygen lyase activity, acting on phosphates (4); 5'-deoxyribose-5-phosphate lyase activity (1); 2-succinyl-6-hydroxy-2,4-cyclohexadiene-1-carboxylate synthase activity (1); class I DNA-(apurinic or apyrimidinic site) endonuclease activity (3)
Aspect: molecular function
Evidence codes: IBA biological aspect of ancestor; IDA direct assay; IEA electronic annotation

Genes annotated directly (1):
- murQ (N-acetylmuramic acid 6-phosphate etherase): enables, IDA PMID:15983044; IEA; IBA

Complexes and other annotated entities (1):
- HypEF Ni-hydrogenase maturation complex: enables, IDA PMID:15291820

Further genes annotated to more specific terms (76):
menC, aroC, nei, fumE, fadI, fumA, aroB, mltD, emtA, mltG, paaZ, edd, rfbB, aroD, cynT, fumD, mltB, menH, gmd, yhbO, rffG, sbcB, uxaA, rhmD, acnB,
mhpD, tcdA, nth, prpD, nnr, rspA, cynS, eno, mltC, can, fumC, dsdA, acnA, hemD, nanY, frlB, fadB, leuD, mltF, mutM, hchA, ilvD, fabZ, paaF, hisB,
slt, yagF, trpB, ybhJ, mgsA, fumB, uxuA, psuG, ttdB, mltA, pheA, gudD, fadJ, yajL, caiD, rlpA, leuC, thrC, fabA, garD, gudX, dgoD, trpA, ttdA, hemB,
yjhG
